ANKK1 (ankyrin repeat and kinase domain containing 1)
Homo sapiens, KEA3, STRING.bind library

Content: physical partners from STRING

Interacting proteins (13):
- A1BG-AS1 (A1BG antisense RNA 1)
- BIRC6 (baculoviral IAP repeat containing 6)
- CASK (calcium/calmodulin dependent serine protein kinase)
- CYLD (CYLD lysine 63 deubiquitinase)
- DLG5 (discs large MAGUK scaffold protein 5)
- GRID2IP (Grid2 interacting protein)
- IGDCC3 (immunoglobulin superfamily DCC subclass member 3)
- LNX1 (ligand of numb-protein X 1)
- MAGI3 (membrane associated guanylate kinase, WW and PDZ domain containing 3)
- PATJ (PATJ crumbs cell polarity complex component)
- PDPK1 (3-phosphoinositide dependent protein kinase 1)
- PDZD2 (PDZ domain containing 2)
- SGK3 (serum/glucocorticoid regulated kinase family member 3)
